# TL.pa

Organism: Caenorhabditis elegans
Source: Alliance of Genome Resources curated wild-type expression

cell, which is the anterior descendent of TL.p.

Genes expressed here (3):
- lin-17 (Frizzled-4): (Nematoda Life Stage, in situ reporter) PMID:16631156
- psa-3 (Transcriptional coregulator psa-3): (Nematoda Life Stage, in situ reporter) PMID:16824957
- ahr-1 (Aryl hydrocarbon receptor protein 1): (Nematoda Life Stage, in situ reporter) PMID:15136141

Identifier: WBbt:0007000
Parent terms: is a post-embryonic cell
